Organism: Gallus gallus
Source: miRDB v6.0
Method: targets predicted by MirTarget, scored from 50 to 100; a score above 80 is most likely real

Predicted targets, score 80 to 90 (55):
- ADPRH (ADP-ribosylarginine hydrolase)
- ARB2A (ARB2 cotranscriptional regulator A)
- ARMC6 (armadillo repeat containing 6)
- ASH1L (ASH1 like histone lysine methyltransferase)
- ATP6V1E1 (ATPase H+ transporting V1 subunit E1)
- BPTF (bromodomain PHD finger transcription factor)
- C3orf18 (C3orf18 homolog)
- CNNM2 (cyclin and CBS domain divalent metal cation transport mediator 2)
- CPEB2 (cytoplasmic polyadenylation element binding protein 2)
- CPLX2 (complexin 2)
- CRTC1 (CREB regulated transcription coactivator 1)
- CUZD1 (CUB and zona pellucida like domains 1)
- CYP2AC1 (cytochrome P450, family 2, subfamily AC, polypeptide 1)
- DAGLA (diacylglycerol lipase alpha)
- ENHO (energy homeostasis associated)
- FAM155B (family with sequence similarity 155 member B)
- FNDC3A (fibronectin type III domain containing 3A)
- FRYL (FRY like transcription coactivator)
- GABRA3 (gamma-aminobutyric acid type A receptor alpha3 subunit)
- GLMP (glycosylated lysosomal membrane protein)
- GPD2 (glycerol-3-phosphate dehydrogenase 2)
- GRAMD4 (GRAM domain containing 4)
- INTS6L (integrator complex subunit 6 like)
- KANSL3 (KAT8 regulatory NSL complex subunit 3)
- KIF1A (kinesin family member 1A)
- KLHL18 (kelch like family member 18)
- KSR2 (kinase suppressor of ras 2)
- L2HGDH (L-2-hydroxyglutarate dehydrogenase)
- LOC693265 (CMD-4)
- LSP1P1 (lymphocyte-specific protein 1 pseudogene 1)
- MGAT4B (alpha-1,3-mannosyl-glycoprotein 4-beta-N-acetylglucosaminyltransferase B)
- NOL4L (nucleolar protein 4 like)
- NOS1 (nitric oxide synthase 1)
- NUP153 (nucleoporin 153)
- P2RX7 (purinergic receptor P2X 7)
- PACSIN1 (protein kinase C and casein kinase substrate in neurons 1)
- PDCD1LG2 (programmed cell death 1 ligand 2)
- PIK3R1 (phosphoinositide-3-kinase regulatory subunit 1)
- PLEKHA8 (pleckstrin homology domain containing A8)
- PPP2R3C (protein phosphatase 2 regulatory subunit B''gamma)
- RAD51B (RAD51 paralog B)
- RANBP10 (RAN binding protein 10)
- RBBP8NL (RBBP8 N-terminal like)
- RGS5 (regulator of G-protein signaling 5)
- RNF216 (ring finger protein 216)
- SLC15A1 (solute carrier family 15 member 1)
- SOHO1 (sensory organ homeobox)
- STEAP2 (STEAP2 metalloreductase)
- TANC2 (tetratricopeptide repeat, ankyrin repeat and coiled-coil containing 2)
- TBC1D24 (TBC1 domain family member 24)
- TMCO4 (transmembrane and coiled-coil domains 4)
- TWF2 (twinfilin actin binding protein 2)
- UBE2H (ubiquitin conjugating enzyme E2 H)
- YOD1 (YOD1 deubiquitinase)
- ZBTB47 (zinc finger and BTB domain containing 47)

Predicted targets, score 90 to 100 (25):
- ABHD2 (abhydrolase domain containing 2)
- ALPK3 (alpha kinase 3)
- AMER1 (APC membrane recruitment protein 1)
- AREL1 (apoptosis resistant E3 ubiquitin protein ligase 1)
- ARL8A (ADP ribosylation factor like GTPase 8A)
- BACE1 (beta-secretase 1)
- CIT (citron rho-interacting serine/threonine kinase)
- CLASP1 (cytoplasmic linker associated protein 1)
- CNOT2 (CCR4-NOT transcription complex subunit 2)
- CXCRL (C-X-C motif chemokine receptor-like)
- DMAP1 (DNA methyltransferase 1 associated protein 1)
- FOXO3 (forkhead box O3)
- GSPT2 (G1 to S phase transition 2)
- HUNK (hormonally up-regulated Neu-associated kinase)
- IGDCC3 (immunoglobulin superfamily DCC subclass member 3)
- INSYN2A (inhibitory synaptic factor 2A)
- KIF21B (kinesin family member 21B)
- KIF3C (kinesin family member 3C)
- LHX8 (LIM homeobox 8)
- NECAP2 (NECAP endocytosis associated 2)
- NPHP4 (nephrocystin 4)
- RIMS4 (regulating synaptic membrane exocytosis 4)
- SERTAD2 (SERTA domain containing 2)
- TMEM106B (transmembrane protein 106B)
- TRPC5 (transient receptor potential cation channel subfamily C member 5)

Transcript models since retired from RefSeq, score 80 or more (61):
- XM_004940780
- XM_015294874
- XM_015290018
- XM_015290021
- XM_015280730
- XM_015281090
- XM_015290017
- XM_015285500
- XM_015285960
- XM_015294744
- XM_015290007
- XM_015277937
- XM_015287669
- XM_015290011
- XM_004937311
- XM_004947726
- XM_015290015
- XM_015287683
- XM_015277945
- XM_015285956
- XM_004947093
- XM_015290016
- XM_015285499
- XM_417632
- XM_015286135
- XM_015299379
- XM_015285953
- XM_015291057
- XM_015275605
- XM_004947485
- XM_015290014
- XM_015293930
- XM_015275608
- XM_015297059
- XM_015290012
- XM_015285948
- XM_015285961
- XM_015290009
- XM_015297033
- XM_015290013
- XM_004941481
- XM_015290008
- XM_015285501
- XM_015285951
- XM_015285954
- XM_015294745
- XM_004938345
- XM_015281968
- XM_015299788
- XM_015285955
- NM_001031607
- XM_015275611
- XM_015290022
- XM_015280731
- XM_015281092
- XM_015295596
- XM_015299381
- XM_015292778
- XM_425086
- XM_015299720
- XM_015278045

microRNA: gga-miR-1754-3p
